# abnormal circulating calcium level

Organism: Mus musculus (genes given as human orthologs)
Source: Harmonizome dataset MPO Gene-Phenotype Associations
Set type: phenotype
Association: gene-phenotype associations from phenotyping studies of knockout mice
Measurement: association by various assays depending on phenotype

any anomaly in the concentration of calcium in the blood (Mammalian Phenotype Ontology, MP_0001562)

Genes (76):
XDH PEDS1 CLEC2D ENPP1 SLC12A1 GSE1 CYP27B1 MGAT2 SLC25A4 SLC4A4 TM9SF4 PPP3CA SLC34A1 WDR37 LYPD3 DDOST WWOX PTH PHEX BAZ1B CLDN4 IL6ST NDFIP2 CYP24A1 RNF7
PITPNM1 PLVAP CRH MEN1 PTGER2 FAM20C SAG PRLR FGF23 B9D1 WHRN ABCB4 ITGB3 CYB561 SCGB1A1 MYO7A GNA11 TRPV5 CASR CSF1 TFAP2B COL4A5 VDR GCM2 RXFP2
SLC38A10 AKR1B1 SLC26A1 LIX1L KL TOX3 GALNT3 PTHLH SLC34A3 ACSL4 CUL7 MED11 UMOD JAK1 XPNPEP1 SLC34A2 GNAS USP24 CALCB MRAP2 HSPA4L GRHL3 PTH1R ARID4A HBP1
MPZL3

Link: http://www.informatics.jax.org/searches/Phat.cgi?id=MP:0001562
